Structure: hyp7 syncytium
Species: Caenorhabditis elegans
Database: WormBase anatomy annotations
Description: entire syncytium of hyp7
Identifier: WBbt:0005734
Parent terms: is a independent continuant; is a hypodermal cell; is a syncytium
Child terms with annotated genes: hyp7 syncytium male (2); hyp7 syncytium hermaphrodite (2)

Genes expressed here (129):
- lin-14 (Protein lin-14): WBPaper00001137; WBPaper00001468
- vha-5 (V-type proton ATPase 116 kDa subunit a 2): WBPaper00027697; WBPaper00028924
- mlt-4 (ANK_REP_REGION domain-containing protein): WBPaper00050382
- cki-1 (Cyclin-dependent kinase inhibitor 1): WBPaper00029059
- apl-1 (Amyloid-beta-like protein): WBPaper00037623
- vglu-2 (Major facilitator superfamily (MFS) profile domain-containing protein): WBPaper00058928
- somi-1 (Zinc finger protein somi-1): WBPaper00040280
- let-502 (Rho-associated protein kinase let-502): WBPaper00003517
- efn-2 (Ephrin RBD domain-containing protein): WBPaper00031951
- dhp-1 (Dihydropyrimidinase 1): WBPaper00004552
- ptr-4 (SSD domain-containing protein): WBPaper00062109
- mab-9 (T-box protein 12): partial, WBPaper00003958
- nekl-2 (Serine/threonine-protein kinase nekl-2): WBPaper00046177; WBPaper00050382
- lin-42 (PAS domain-containing protein;Period protein homolog lin-42): WBPaper00003729; WBPaper00040467
- pps-1 (Sulfate adenylyltransferase): WBPaper00027123
- lin-41 (Protein lin-41): WBPaper00027076
- mlt-2 (ANK_REP_REGION domain-containing protein): WBPaper00050382
- nrf-6 (Nose resistant to fluoxetine protein 6): uncertain, WBPaper00003655
- aldo-2 (Fructose-bisphosphate aldolase 2): WBPaper00005281
- mlt-7 (Peroxidase mlt-7 light chain): WBPaper00033104
- wrt-1 (Warthog protein 1 N-product): WBPaper00003717
- akir-1 (Akirin): WBPaper00054913
- psa-3 (Transcriptional coregulator psa-3): WBPaper00027741
- mab-10 (NAB transcription cofactor mab-10): WBPaper00040121
- fln-2 (Calponin-homology (CH) domain-containing protein;Filamin-A;ZM domain-containing protein): WBPaper00064078
- unc-130 (Forkhead box protein unc-130): WBPaper00004379
- acs-20 (long-chain-fatty-acid--CoA ligase): WBPaper00035868
- dpl-1 (Transcription factor dpl-1): WBPaper00004635
- lin-13 (Zinc finger protein lin-13): WBPaper00004202
- ceh-14 (LIM/homeobox protein ceh-14): WBPaper00004435
- nlp-26 (Neuropeptide-Like Protein): WBPaper00059670
- rml-3 (dTDP-4-dehydrorhamnose 3,5-epimerase): WBPaper00066191
- igcm-3 (Ig-like domain-containing protein): WBPaper00033047
- hpl-2 (Chromobox protein homolog hpl-2): WBPaper00032417
- cpz-1 (Cathepsin Z-1): WBPaper00006379
- vha-17 (V-type proton ATPase subunit e): WBPaper00026591
- nekl-3 (Serine/threonine-protein kinase nekl-3): WBPaper00046177; WBPaper00050382
- kin-15 (Receptor-like tyrosine-protein kinase kin-15;receptor protein-tyrosine kinase): WBPaper00001825
- eff-1 (Protein kinase domain-containing protein): WBPaper00005122
- let-60 (Ras protein let-60): uncertain, WBPaper00003049
- hcp-3 (Histone H3-like centromeric protein hcp-3): WBPaper00005281
- bed-3 (Zinc finger BED domain-containing protein 3): WBPaper00035599
- vab-1 (Ephrin receptor 1): partial, WBPaper00003020
- mlt-3 (SAM domain-containing protein): WBPaper00050382
- ceh-13 (Homeobox protein ceh-13): WBPaper00032330
- lrp-1 (Low-density lipoprotein receptor-related protein): WBPaper00003399; WBPaper00041806
- lip-1 (Dual specificity protein phosphatase lip-1): WBPaper00004542
- hbl-1 (C2H2-type domain-containing protein;Hunchback-like protein): WBPaper00003392; WBPaper00005909
- rml-4 (NAD(P)-bd_dom domain-containing protein;dTDP-D-glucose 4,6-dehydratase): WBPaper00049393
- nas-7 (Zinc metalloproteinase nas-7): uncertain, WBPaper00035910
- nas-37 (Zinc metalloproteinase nas-37): WBPaper00024242; WBPaper00035910
- mlt-10 (Molting protein mlt-10): WBPaper00026763; WBPaper00036066
- ltd-1 (Lim and transglutaminase domain protein ltd-1): WBPaper00005491
- rncs-1 (ncRNA): WBPaper00032126
- col-121 (Nematode cuticle collagen N-terminal domain-containing protein): WBPaper00024920
- rpl-5 (Large ribosomal subunit protein uL18): WBPaper00005281
- wrt-8 (Warthog protein 8 N-product): WBPaper00003717
- unc-71 (Disintegrin and metalloproteinase domain-containing protein unc-71): partial, WBPaper00005955
- lpr-1 (Lipocalin domain-containing protein;Lipocln_cytosolic_FA-bd_dom domain-containing protein): WBPaper00032973
- dcar-1 (G-protein coupled receptors family 1 profile domain-containing protein): WBPaper00045575
- acn-1 (Inactive angiotensin-converting enzyme-related protein): WBPaper00006295
- bus-18 (Lysophosphatidylinositol acyltransferase 10): WBPaper00036723
- noca-1 (Non-centrosomal microtubule array protein 1): WBPaper00048540
- swsn-4 (SWI/SNF chromatin remodeling complex core catalytic subunit swsn-4): WBPaper00049661
- rdy-2 (MARVEL domain-containing protein): WBPaper00028924
- chc-1 (putative clathrin heavy chain 1): WBPaper00059308
- elt-3 (Transcription factor elt-3): WBPaper00003515
- pax-3 (Paired box protein 3 homolog): partial, WBPaper00049356
- cwn-1 (Protein Wnt-1): WBPaper00028436
- nlp-29 (QWGYGGY-amide): WBPaper00029438
- unc-83 (KASH domain-containing protein;Nuclear migration protein unc-83): WBPaper00005053
- fasn-1 (Fatty acid synthase): WBPaper00037955; WBPaper00038364
- srp-2 (Serpin domain-containing protein): partial, WBPaper00006476
- nhr-67 (Nuclear hormone receptor family member nhr-67): WBPaper00029327
- col-19 (Cuticle collagen 19): WBPaper00046304
- cuc-1 (Copper transport protein ATOX1): WBPaper00003292
- unc-115 (Actin-binding lim zn-finger protein limatin involved in axon guidance): WBPaper00003196
- wrt-4 (Warthog protein 4 N-product): WBPaper00003717
- cut-6 (Cuticlin-6): WBPaper00006072
- lin-39 (Homeobox protein lin-39): WBPaper00027690; WBPaper00032330
- mlt-8 (uncharacterized protein): WBPaper00026763; WBPaper00062715
- oig-2 (Ig-like domain-containing protein): uncertain, WBPaper00027076
- ddb-1 (DNA damage-binding protein 1): WBPaper00028868
- mel-11 (cGMP-dependent protein kinase interacting domain-containing protein): partial, WBPaper00003517
- sma-6 (Serine/threonine-protein kinase receptor sma-6): WBPaper00005021
- mom-2 (Protein mom-2): WBPaper00045644
- daf-3 (Smad protein daf-3): WBPaper00002915
- nhr-165 (Nuclear receptor domain-containing protein): WBPaper00038232
- dpy-22 (Mediator of RNA polymerase II transcription subunit 12): WBPaper00005632
- mec-8 (RRM domain-containing protein): WBPaper00005568
- ctbp-1 (C-terminal-binding protein 1): WBPaper00045315
- gmap-1 (GM2 Activator Protein family member): WBPaper00064675
- alr-1 (Homeobox ARX homolog alr-1): WBPaper00026656
- adbp-1 (Adr-2-binding protein 1): WBPaper00032169
- nhr-25 (Nuclear hormone receptor family member nhr-25): WBPaper00004124; WBPaper00044612
- ndg-4 (Nose resistant-to-fluoxetine protein N-terminal domain-containing protein): uncertain, WBPaper00003655
- nud-2 (Protein nud-2): WBPaper00035598
- egl-18 (Putative transcription factor egl-18): WBPaper00038232
- bicd-1 (Protein bicaudal D homolog): WBPaper00035598
- ceh-6 (Homeobox protein ceh-6): WBPaper00029055
- fbl-1 (Fibulin-1): WBPaper00026765
- mab-21 (Protein male abnormal 21): partial, WBPaper00004801
- qua-1 (Protein qua-1): WBPaper00026763; WBPaper00027129
- lin-29 (C2H2-type domain-containing protein;Zinc finger transcription factor lin-29): WBPaper00002521; WBPaper00059516
- ddx-23 (putative ATP-dependent RNA helicase DDX23): WBPaper00048898
- agr-1 (Agrin): WBPaper00030960
- egl-44 (TEA domain-containing protein;Transcription enhancer factor-like protein egl-44): WBPaper00004624
- bus-5 (dTDP-D-glucose 4,6-dehydratase): WBPaper00049393
- nhx-3 (putative Na(+)/H(+) antiporter nhx-3): WBPaper00005421
- sptf-3 (Specificity protein transcription factor 3): WBPaper00043906
- lin-35 (Retinoblastoma-like protein homolog lin-35): WBPaper00024675
- ced-1 (Cell death abnormality protein 1): WBPaper00055790
- sur-5 (Acetoacetyl-CoA synthetase): WBPaper00003142
- dpy-14 (Nematode cuticle collagen N-terminal domain-containing protein): WBPaper00027121
- lon-8 (Protein lon-8): WBPaper00029198
- mtm-9 (Myotubularin-related protein 9): WBPaper00037794
- nas-36 (Zinc metalloproteinase nas-36): WBPaper00024242
- lon-3 (Cuticle collagen lon-3): WBPaper00005272
- smf-3 (NRAMP-like transporter smf-3): WBPaper00035485
- lin-4 (ncRNA): WBPaper00032329; WBPaper00045501
- smf-1 (NRAMP-like transporter smf-1): WBPaper00035485
- dpy-7 (Cuticle collagen dpy-7): WBPaper00002736
- mab-31 (Male abnormal protein mab-31): WBPaper00036735
- tsp-15 (Tetraspanin-15): WBPaper00024872
- kin-16 (Receptor-like tyrosine-protein kinase kin-16): WBPaper00001825
- osm-8 (Osmotic avoidance abnormal protein 8): WBPaper00038064
- dre-1 (F-box domain-containing protein;F-box protein dre-1): WBPaper00036040
- T14B1.1 (DUF4116 domain-containing protein): WBPaper00027076
- dpy-19 (C-mannosyltransferase dpy-19): WBPaper00057287 | partial, WBPaper00004437

Genes expressed here: WBPaper00032329 (19):
mir-71, mir-44, mir-237, mir-53, mir-46, mir-79, mir-47, mir-359, mir-84, mir-241, mir-42, mir-230, mir-35, mir-235, let-7, mir-788, mir-785, mir-238, mir-41

Genes expressed here: WBPaper00035910 (8):
- nas-6 (Metalloendopeptidase;Zinc metalloproteinase nas-6)
- nas-9 (Zinc metalloproteinase nas-9)
- nas-23 (Zinc metalloproteinase nas-23)
- toh-1 (Zinc metalloproteinase nas-26)
- dpy-31 (Zinc metalloproteinase dpy-31)
- nas-27 (Zinc metalloproteinase nas-27)
- nas-11 (Zinc metalloproteinase nas-11)
- nas-21 (Zinc metalloproteinase-like protein nas-21)

Genes expressed here: WBPaper00042533 (4):
- pud-3 (Up-regulated in Daf-2 domain-containing protein)
- pud-4 (Up-regulated in Daf-2 domain-containing protein)
- pudl-1 (Up-regulated in Daf-2 domain-containing protein)
- pudl-2 (Up-regulated in Daf-2 domain-containing protein)

Genes expressed here: WBPaper00044857 (7):
Y43C5A.3, bli-1, col-49, col-38, T26E4.4, dao-4, col-71

Genes expressed here: WBPaper00046585 (4):
agmo-1, cat-4, gfrp-1, pcbd-1

Further genes annotated to more specific terms (3):
- hlh-11 (Helix-loop-helix protein 11)
- nhr-57 (Nuclear hormone receptor family member nhr-57)
- pop-1 (Protein pop-1)
